Organism: Homo sapiens
Source: Gene Ontology annotations
Aspect: biological process
Evidence codes: IBA biological aspect of ancestor

Genes annotated directly (1):
- SART1 (spliceosome associated factor 1, recruiter of U4/U6.U5 tri-snRNP): involved in, IBA

GO term: maturation of 5S rRNA
Any process involved in the maturation of a precursor 5S ribosomal RNA (rRNA) molecule into a mature 5S rRNA molecule.
Identifier: GO:0000481
Parent terms: is a rRNA processing
